Organism: Danio rerio
Source: ZFIN single-gene phenotypes, by affected structure or process
Aspect: biological process

Genes whose perturbation gives this phenotype (1):
- aggf1 (angiogenic factor with G-patch and FHA domains 1): (process quality) AB + MO1-aggf1 ZDB-PUB-140113-10

Phenotype: angioblast cell differentiation
The process in which a relatively unspecialized cell acquires the specialized structural and/or functional features of an angioblast cell. Angioblasts are one of the two products formed from hemangioblast cells (the other being pluripotent hemopoietic stem cells).
Identifier: GO:0035779
Synonyms: angioblastic mesenchymal cell differentiation
Parent terms: is a stem cell differentiation; part of blood vessel development
